Organism: Xenopus tropicalis
Source: Gene Ontology annotations
Aspect: cellular component
Evidence codes: IBA biological aspect of ancestor; IEA electronic annotation

Genes annotated directly (1):
- zpr1 (ZPR1 zinc finger): located in, IEA | is active in, IBA

Genes annotated directly: located in, IEA (13):
ak6 ddx46 dkc1 frg1 habp4 hmbox1 LOC100144954 lsg1 prpf31 smn1 smndc1 tgs1 vrk1

Genes annotated directly: is active in, IBA (4):
- toe1 (target of EGR1, exonuclease)
- uspl1 (ubiquitin specific peptidase like 1)
- coil (coilin)
- fbl (fibrillarin)

GO term: Cajal body
A class of nuclear body, first seen after silver staining by Ramon y Cajal in 1903, enriched in small nuclear ribonucleoproteins, and certain general RNA polymerase II transcription factors; ultrastructurally, they appear as a tangle of coiled, electron-dense threads roughly 0.5 micrometers in diameter; involved in aspects of snRNP biogenesis; the protein coilin serves as a marker for Cajal bodies. Some argue that Cajal bodies are the sites for preassembly of transcriptosomes, unitary particles involved in transcription and processing of RNA.
Identifier: GO:0015030
Synonyms: coiled body
Parent terms: is a nuclear ribonucleoprotein granule
